Organism: Homo sapiens
Source: Harmonizome dataset DGIdb Drug Targets 2026
Set type: drug
Association: protein-drug associations by data aggregation and curation
Measurement: association by data aggregation

Genes (45):
- EIF2S1 (eukaryotic translation initiation factor 2 subunit alpha)
- HIPK1 (homeodomain interacting protein kinase 1)
- DAPK1 (death associated protein kinase 1)
- APLN (apelin)
- PRKACB (protein kinase cAMP-activated catalytic subunit beta)
- MARCKSL1 (MARCKS like 1)
- CAST (calpastatin)
- DIABLO (diablo IAP-binding mitochondrial protein)
- SLC1A1 (solute carrier family 1 member 1)
- PKN1 (protein kinase N1)
- CXCL2 (C-X-C motif chemokine ligand 2)
- PAK2 (p21 (RAC1) activated kinase 2)
- NPPC (natriuretic peptide C)
- NOP2 (NOP2 nucleolar protein)
- LATS2 (large tumor suppressor kinase 2)
- TNIK (TRAF2 and NCK interacting kinase)
- MAP2K6 (mitogen-activated protein kinase kinase 6)
- PRKCI (protein kinase C iota)
- PHKG2 (phosphorylase kinase catalytic subunit gamma 2)
- MAP2K4 (mitogen-activated protein kinase kinase 4)
- LATS1 (large tumor suppressor kinase 1)
- CCN2 (cellular communication network factor 2)
- ANXA1 (annexin A1)
- ITGAL (integrin subunit alpha L)
- CAMK2B (calcium/calmodulin dependent protein kinase II beta)
- APOE (apolipoprotein E)
- CASP3 (caspase 3)
- GFAP (glial fibrillary acidic protein)
- DDIT3 (DNA damage inducible transcript 3)
- STK3 (serine/threonine kinase 3)
- IL2RA (interleukin 2 receptor subunit alpha)
- IKBKB (inhibitor of nuclear factor kappa B kinase subunit beta)
- BIRC5 (baculoviral IAP repeat containing 5)
- SLC2A4 (solute carrier family 2 member 4)
- IGF1R (insulin like growth factor 1 receptor)
- NOS1 (nitric oxide synthase 1)
- CSF2 (colony stimulating factor 2)
- MAP2K1 (mitogen-activated protein kinase kinase 1)
- CHRM4 (cholinergic receptor muscarinic 4)
- CHRM2 (cholinergic receptor muscarinic 2)
- RECQL (RecQ like helicase)
- CHRM1 (cholinergic receptor muscarinic 1)
- VDR (vitamin D receptor)
- EGFR (epidermal growth factor receptor)
- NFE2L2 (NFE2 like bZIP transcription factor 2)

Gene set: STAUROSPORINE
An indolocarbazole alkaloid that has formula C28H26N4O3. (Chemical Entities of Biological Interest Ontology, CHEBI_15738)
Link: https://dgidb.org/results?searchType=drug&searchTerms=STAUROSPORINE
